Organism: Rattus norvegicus
Source: Gene Ontology annotations
Aspect: biological process
Evidence codes: IEA electronic annotation; ISO sequence orthology

Genes annotated directly (6):
- Asz1 (ankyrin repeat, SAM and basic leucine zipper domain containing 1): involved in, ISO
- Fzd3 (frizzled class receptor 3): acts upstream of or within, ISO | involved in, IEA
- Fzd6 (frizzled class receptor 6): acts upstream of or within, ISO | involved in, IEA
- Wnt1 (Wnt family member 1): involved in, IEA; ISO
- Wnt2 (Wnt family member 2): involved in, ISO
- Wnt3a (Wnt family member 3A): involved in, IEA; ISO

GO term: cell proliferation in midbrain
The multiplication or reproduction of cells, resulting in the expansion of a cell population in the midbrain.
Identifier: GO:0033278
Synonyms: cell proliferation in mesencephalon
Parent terms: is a neural precursor cell proliferation; part of midbrain development
